kinase binding (GO:0019900)
Danio rerio, FishEnrichr library GO Molecular Function 2018

Set type: genes annotated to a Gene Ontology molecular function

Genes (84):
rhogc rhoca dbf4 ccni rhoaa rhoab shc3 shc2 ccna2 rnd1a cdkn1bb cdkn1ca rhocb rac3b rhoj si:dkey-263f15 ccno ccne1 si:ch211-215c18 rhoac rhobtb2a rnd3b ccnj prkab1b cdkn1cb
ccnd2b shc1 rnd1b prkab1a cav1 rhoga ccnf rac3a ccnb3 si:ch211-133l11 rnd2 msh2 cdc42l cdc42l2 rhogd si:ch211-132b12 si:dkey-6b12 camk2n2b gys2 rnd3a stk11ip rb1cc1 fbxo7 rhof atg13
rhoua rhogb parp16 gys1 prkrip1 ccnb2 dlg1b ccng2 ccng1 ccne2 rhov dbf4b ccnd2a rhoh ccnd1 cks2 cdkn1ba cdc42 rhoq si:dkeyp-69c1 thy1 camk2n1a ccna1 ccni2 rhobtb2b
ccnb1 si:ch211-152f23 cks1b ccnd3 rhoub nisch ccnjl rhobtb1 dlg1a
